Curated Gene Ontology annotations of one organism
Evidence codes: EXP inferred from experiment; IDA direct assay

beta-amyrin synthase activity (molecular function, GO:0042300)
- M1 (Germanicol synthase): enables, EXP PMID:17803686
- M2 (Taraxerol synthase): enables, EXP PMID:17803686

cycloartenol synthase activity (molecular function, GO:0016871)
- RsCAS (Terpene cyclase/mutase family member): enables, IDA PMID:17617700

lupeol synthase activity (molecular function, GO:0042299)
- M1: enables, EXP PMID:17803686
- M2: enables, EXP PMID:17803686

Organism: Rhizophora stylosa
